microRNA set: Brown adipose tissue
Species: Rattus norvegicus
Database: miEAA, Published expressed tissue mature

microRNAs (266):
rno-miR-3544, rno-miR-652-5p, rno-miR-466b-2-3p, rno-miR-299a-5p, rno-miR-222-3p, rno-miR-455-3p, rno-miR-667-3p, rno-miR-3549, rno-miR-29c-3p, rno-miR-196a-5p, rno-miR-30c-2-3p, rno-miR-484, rno-miR-345-5p, rno-miR-30e-3p, rno-miR-423-5p, rno-miR-9a-5p, rno-miR-19b-3p, rno-miR-126a-3p, rno-miR-1-3p, rno-miR-328a-5p, rno-miR-30e-5p, rno-miR-455-5p, rno-miR-106b-5p, rno-miR-1188-3p, rno-miR-483-5p,
rno-miR-101b-3p, rno-miR-376b-5p, rno-let-7i, rno-miR-146b-5p, rno-miR-27a-3p, rno-miR-143-3p, rno-miR-203a-3p, rno-miR-298-5p, rno-miR-22-3p, rno-miR-151-5p, rno-miR-322-5p, rno-miR-16-5p, rno-miR-125a-5p, rno-miR-290, rno-let-7d-3p, rno-miR-29b-3p, rno-miR-384-5p, rno-miR-499-5p, rno-miR-143-5p, rno-miR-409a-3p, rno-miR-193a-3p, rno-miR-150-5p, rno-miR-652-3p, rno-miR-28-5p, rno-miR-125a-3p,
rno-miR-100-5p, rno-miR-186-5p, rno-miR-181c-5p, rno-miR-362-3p, rno-miR-365-3p, rno-miR-10b-3p, rno-miR-144-5p, rno-miR-135a-5p, rno-miR-370-3p, rno-miR-181b-5p, rno-miR-466b-5p, rno-miR-451-5p, rno-miR-96-5p, rno-miR-99a-3p, rno-let-7c-5p, rno-miR-3593-3p, rno-miR-532-5p, rno-miR-26b-3p, rno-miR-497-5p, rno-miR-135b-5p, rno-miR-331-3p, rno-miR-206-3p, rno-miR-495, rno-miR-192-5p, rno-miR-347,
rno-miR-1224, rno-miR-378a-3p, rno-miR-598-3p, rno-miR-582-5p, rno-miR-142-5p, rno-miR-191a-3p, rno-miR-350, rno-miR-200c-3p, rno-miR-301a-3p, rno-miR-532-3p, rno-miR-1-5p, rno-miR-190a-5p, rno-miR-139-5p, rno-miR-2985, rno-let-7e, rno-miR-93-5p, rno-miR-434-3p, rno-miR-369-5p, rno-miR-107-3p, rno-miR-181a-1-3p, rno-miR-3573-3p, rno-miR-99b-5p, rno-miR-136-5p, rno-miR-140-5p, rno-miR-129-5p,
rno-miR-26a-5p, rno-miR-98-5p, rno-miR-125b-5p, rno-miR-122-5p, rno-miR-133a-5p, rno-miR-130a-3p, rno-miR-503-5p, rno-miR-320-3p, rno-miR-148b-3p, rno-miR-127-3p, rno-miR-376c-3p, rno-miR-337-3p, rno-miR-672-5p, rno-miR-223-3p, rno-miR-20a-5p, rno-miR-18a-5p, rno-miR-542-5p, rno-miR-410-3p, rno-miR-27b-3p, rno-miR-92b-3p, rno-miR-25-3p, rno-miR-154-5p, rno-miR-483-3p, rno-miR-7a-5p, rno-miR-421-3p,
rno-miR-582-3p, rno-miR-29a-5p, rno-miR-211-3p, rno-miR-352, rno-miR-23a-3p, rno-miR-542-3p, rno-miR-24-3p, rno-miR-7a-1-3p, rno-miR-425-5p, rno-miR-26b-5p, rno-miR-190a-3p, rno-miR-340-5p, rno-let-7c-1-3p, rno-miR-340-3p, rno-miR-3547, rno-miR-193a-5p, rno-miR-30b-3p, rno-miR-140-3p, rno-let-7a-5p, rno-miR-23b-3p, rno-let-7b, rno-miR-363-3p, rno-miR-411-3p, rno-miR-137-3p, rno-miR-199a-5p,
rno-miR-185-5p, rno-miR-3584-5p, rno-miR-361-5p, rno-miR-20a-3p, rno-miR-300-5p, rno-miR-702-3p, rno-miR-17-5p, rno-miR-326-3p, rno-miR-139-3p, rno-let-7d, rno-miR-196c-5p, rno-miR-188-5p, rno-let-7b-3p, rno-miR-146a-5p, rno-miR-378a-5p, rno-miR-194-5p, rno-miR-872-5p, rno-miR-1249, rno-miR-30c-5p, rno-miR-203b-3p, rno-miR-376a-3p, rno-miR-10a-3p, rno-let-7f-5p, rno-miR-30a-3p, rno-miR-129-2-3p,
rno-miR-133b-3p, rno-miR-3562, rno-miR-196b-5p, rno-miR-505-3p, rno-miR-133a-3p, rno-miR-322-3p, rno-miR-345-3p, rno-let-7a-1-3p, rno-miR-30b-5p, rno-miR-34a-5p, rno-miR-202-5p, rno-miR-103-3p, rno-miR-335, rno-miR-101a-3p, rno-miR-3564, rno-miR-30d-5p, rno-miR-184, rno-miR-29c-5p, rno-miR-34c-5p, rno-miR-338-3p, rno-miR-374-5p, rno-miR-33-5p, rno-miR-10b-5p, rno-miR-15b-3p, rno-miR-22-5p,
rno-miR-92a-3p, rno-miR-181a-5p, rno-miR-30c-1-3p, rno-miR-300-3p, rno-miR-142-3p, rno-miR-214-3p, rno-miR-511-3p, rno-miR-494-3p, rno-miR-324-5p, rno-miR-181d-5p, rno-miR-20b-5p, rno-miR-505-5p, rno-miR-210-3p, rno-miR-877, rno-miR-331-5p, rno-miR-3085, rno-miR-150-3p, rno-miR-487b-3p, rno-miR-7b, rno-miR-450a-5p, rno-miR-341, rno-miR-212-3p, rno-miR-1949, rno-miR-202-3p, rno-miR-21-5p,
rno-miR-466b-3p, rno-miR-152-3p, rno-miR-3559-5p, rno-miR-129-1-3p, rno-miR-30a-5p, rno-miR-19a-3p, rno-miR-30d-3p, rno-miR-136-3p, rno-miR-34b-5p, rno-miR-144-3p, rno-miR-219a-5p, rno-miR-471-5p, rno-miR-10a-5p, rno-miR-379-5p, rno-miR-674-3p, rno-miR-199a-3p, rno-miR-99a-5p, rno-miR-205, rno-miR-329-3p, rno-miR-218a-5p, rno-miR-327, rno-miR-221-3p, rno-miR-9a-3p, rno-miR-211-5p, rno-miR-128-3p,
rno-miR-342-3p, rno-miR-328a-3p, rno-miR-204-5p, rno-miR-145-5p, rno-miR-15b-5p, rno-miR-224-5p, rno-miR-29a-3p, rno-miR-34a-3p, rno-miR-324-3p, rno-miR-195-5p, rno-miR-500-3p, rno-miR-664-3p, rno-miR-296-5p, rno-miR-24-2-5p, rno-miR-362-5p, rno-miR-126a-5p
